Organism: Saccharomyces cerevisiae
Source: GenAge model organisms

Genes (51):
- 3640787: manipulation: lifespan increase and decrease
- AAT1 (aspartate transaminase AAT1): manipulation: lifespan increase up to 25%
- AAT2 (aspartate transaminase AAT2): manipulation: lifespan increase up to 15%
- ACS2 (acetate--CoA ligase ACS2): manipulation: lifespan decrease up to 70%
- APC9 (anaphase promoting complex subunit 9): manipulation: lifespan decrease
- ATP2 (F1F0 ATP synthase subunit beta): manipulation: lifespan decrease up to 50%
- BIR1 (survivin): manipulation: lifespan increase
- BMH2 (14-3-3 family protein BMH2): manipulation: lifespan increase
- BNA6 (nicotinate-nucleotide diphosphorylase (carboxylating)): manipulation: lifespan decrease
- CDC13 (telomere-binding protein CDC13): manipulation: lifespan decrease
- CDC26 (anaphase promoting complex subunit CDC26): manipulation: lifespan decrease
- CTF4 (chromatin-binding protein CTF4): manipulation: lifespan decrease
- CTR1 (high-affinity Cu transporter CTR1): manipulation: lifespan increase and decrease
- DNA2 (bifunctional ATP-dependent DNA helicase/ssDNA endodeoxyribonuclease DNA2): manipulation: lifespan decrease
- GUT2 (glycerol-3-phosphate dehydrogenase): manipulation: lifespan increase up to 25%
- HAP4 (transcription factor HAP4): manipulation: lifespan increase and decrease
- HCM1 (Hcm1p): manipulation: lifespan increase up to 30%
- HST2 (histone deacetylase HST2): manipulation: lifespan increase
- ISC1 (inositol phosphosphingolipid phospholipase): manipulation: lifespan decrease
- LAG2 (Lag2p): manipulation: lifespan increase up to 36%
- LAT1 (dihydrolipoyllysine-residue acetyltransferase): manipulation: lifespan increase up to 20%
- MCA1 (Ca(2+)-dependent cysteine protease MCA1): manipulation: lifespan increase up to 56%
- MDH1 (malate dehydrogenase MDH1): manipulation: lifespan increase up to 25%
- MDH2 (malate dehydrogenase MDH2): manipulation: lifespan increase up to 15%
- MPT5 (Mpt5p): manipulation: lifespan increase and decrease
- MXR1 (peptide-methionine-S-sulfoxide reductase): manipulation: lifespan increase and decrease
- NDE2 (NADH-ubiquinone reductase (H(+)-translocating) NDE2): manipulation: lifespan increase up to 25%
- NDT80 (transcription factor NDT80): manipulation: lifespan increase
- NMA111 (Nma111p): manipulation: lifespan increase
- NPT1 (nicotinate phosphoribosyltransferase): manipulation: lifespan increase and decrease
- OSH6 (oxysterol-binding protein OSH6): manipulation: lifespan increase up to 23%
- PET9 (ADP/ATP carrier protein PET9): manipulation: lifespan decrease up to 30%
- PGA3 (cytochrome-b5 reductase): manipulation: lifespan increase up to 30%
- PHB1 (prohibitin subunit PHB1): manipulation: lifespan decrease up to 20%
- PHB2 (prohibitin subunit PHB2): manipulation: lifespan decrease up to 30%
- PHO84 (phosphate transporter PHO84): manipulation: lifespan increase up to 14%
- PNC1 (nicotinamidase): manipulation: lifespan increase and decrease
- RAD27 (multifunctional nuclease RAD27): manipulation: lifespan decrease up to 50%
- RIF1 (DNA-binding protein RIF1): manipulation: lifespan decrease up to 30%
- SGS1 (ATP-dependent DNA helicase SGS1): manipulation: lifespan decrease up to 30%
- SOD1 (superoxide dismutase SOD1): manipulation: lifespan increase and decrease
- SOD2 (superoxide dismutase SOD2): manipulation: lifespan increase and decrease
- SRS2 (DNA helicase SRS2): manipulation: lifespan decrease up to 30%
- TLC1 (ncRNA): manipulation: lifespan increase and decrease
- TPO1 (polyamine transporter TPO1): manipulation: lifespan increase and decrease
- TSA1 (thioredoxin peroxidase TSA1): manipulation: lifespan increase
- UMP1 (Ump1p): manipulation: lifespan increase and decrease
- YFH1 (ferroxidase): manipulation: lifespan decrease up to 50%
- YKL069W (L-methionine (R)-S-oxide reductase): manipulation: lifespan decrease
- YOR1 (ATP-binding cassette transporter YOR1): manipulation: lifespan increase and decrease
- ZDS2 (Zds2p): manipulation: lifespan decrease up to 20%

Gene list: Pro-Longevity genes
